# NONMMUG024347

Organism: Mus musculus
Source: miEAA, NPInter mature

microRNAs (2):
mmu-miR-1197-3p, mmu-miR-186-5p
